Factor: pzg (putzig) (part 1 of 2)
Species: Drosophila melanogaster
Database: GTRD 18.06
Method: at least one ChIP-seq meta-cluster of the factor in the promoter, -1000 to +100 bp from the transcription start site

Bound genes (6542):
128up, 14-3-3epsilon, 14-3-3zeta, 140up, 4E-T, 5PtaseI, a10, a6, Aasdh, Aatf, Abca3, ABCB7, Abcd1, Abcd3, Abi, Abl, Abp1, abs, Acadvl, Acat1, Acat2, Acbp1, ACC, Ace, Acf,
achi, Ack, Ack-like, Acn, ACOX1, Acox3, Acox57D-p, Acph-1, Acsl, Act42A, Actbeta, Actn, ACXD, Acyp2, Ada, Ada2a, Ada2b, Ada3, Adar, Adat1, Adck5, ADD1, Adf1, AdipoR, Adk2,
Adk3, adp, Adsl, Adss, Aduk, Aef1, Afg3l2, aft, Afti, ago, AGO1, AGO2, AGO3, Agpat1, Agpat2, Agpat3, Agpat4, Agps, agt, Ahcy, AhcyL1, AIF, AIMP1, AIMP2, AIMP3,
ais, Ak2, Ak6, Akap200, akirin, Akr1B, Akt, Aladin, AlaRS-m, Alas, alc, Ald1, Aldh-III, Alg-2, Alg1, Alg10, Alg11, Alg12, Alg13, Alg14, Alg2, Alg3, Alg7, Alg9, Alh,
alien, ALiX, Alms1a, Alp1, Alp12, alph, alpha-Cat, alpha-Catr, alpha-Est1, alpha-Man-Ia, alpha-Man-Ib, alpha-Man-IIa, alpha-Man-IIb, alpha-PheRS, alpha-Spec, alpha4GT1, alphaSnap, alphaTub84B, alphaTub84D, Alr, Als2, alt, Amacr, AMPdeam, Amph,
AMPKalpha, amrt, Amt, ana1, ana2, ana3, Ance, anchor, angel, Ank, Ankle2, Ankrd49, anne, anox, Anp, Ant2, AnxB11, AnxB9, Aos1, AP-1-2beta, AP-1gamma, AP-1mu, AP-1sigma, AP-2alpha, AP-2mu,
AP-2sigma, Apc, APC10, Apc2, ApepP, aph-1, aPKC, Apl, apolpp, app, APP-BP1, Appl, Aprt, Aps, apt, Apt1, Aptx, AQP, Arc42, Archease, Arf1, Arf4, Arf6, ArfGAP1, ArfGAP3,
Arfip, Arfrp1, Arglu1, Argp, ArgRS, ArgRS-m, ari-1, ari-2, Arl1, Arl2, Arl4, Arl5, Arl6IP1, Arl8, arm, armi, Arms, Arp1, Arp10, Arp2, Arp3, Arp5, Arp53D, Arp8, Arpc1,
Arpc2, Arpc3A, Arpc4, Arpc5, arr, Ars2, Art1, Art4, Art7, Art8, Arts, Arv1, arx, Asap, Asator, Asciz, asf1, ash1, ash2, Ask1, asl, AsnRS, AsnRS-m, asp, Asph,
ASPP, AspRS, AspRS-m, asrij, asRNA:CR11538, asRNA:CR42254, asRNA:CR42547, asRNA:CR42871, asRNA:CR43425, asRNA:CR43463, asRNA:CR43467, asRNA:CR43469, asRNA:CR43470, asRNA:CR43629, asRNA:CR43730, asRNA:CR43786, asRNA:CR43809, asRNA:CR43824, asRNA:CR43864, asRNA:CR43889, asRNA:CR43916, asRNA:CR43933, asRNA:CR44019, asRNA:CR44030, asRNA:CR44031,
asRNA:CR44053, asRNA:CR44067, asRNA:CR44107, asRNA:CR44169, asRNA:CR44291, asRNA:CR44367, asRNA:CR44368, asRNA:CR44375, asRNA:CR44381, asRNA:CR44599, asRNA:CR44653, asRNA:CR44690, asRNA:CR44793, asRNA:CR44807, asRNA:CR44843, asRNA:CR44850, asRNA:CR44960, asRNA:CR44962, asRNA:CR44972, asRNA:CR44982, asRNA:CR44989, asRNA:CR45008, asRNA:CR45009, asRNA:CR45131, asRNA:CR45139,
asRNA:CR45162, asRNA:CR45175, asRNA:CR45264, asRNA:CR45479, asRNA:CR45481, asRNA:CR45525, asRNA:CR45612, asRNA:CR45714, asRNA:CR45806, asRNA:CR45828, asRNA:CR45873, asRNA:CR45874, asRNA:CR45891, asRNA:CR45895, asRNA:CR45912, asRNA:CR45925, asRNA:CR45928, asRNA:CR45929, asRNA:CR46005, asRNA:CR46029, asRNA:CR46038, asRNA:CR46070, asRNA:CR46082, asRNA:CR46093, asRNA:CR46104,
asRNA:CR46107, asRNA:CR46262, asRNA:CR46263, ast, AstA-R1, asun, Asx, Atac1, Atac2, Atac3, Atat, ATbp, Ate1, Atf6, Atg1, Atg12, Atg13, Atg14, Atg16, Atg17, Atg18a, Atg18b, Atg2, Atg3, Atg4a,
Atg4b, Atg5, Atg6, Atg7, Atg8a, Atg9, ath, atl, atms, atos, Atox1, ATP6AP2, ATP7, ATP8A, Atpalpha, ATPCL, ATPsynB, ATPsynbeta, ATPsynC, ATPsynCF6, ATPsynD, ATPsyndelta, ATPsynE, ATPsynepsilonL, ATPsynF,
ATPsynG, ATPsyngamma, ATPsynO, Atu, Atx2, Atxn7, aub, aurA, aurB, aus, aux, ave, awd, Axn, Axs, Axud1, az2, B4, B52, baf, bai, Baldspot, ball, bam, Bap111,
Bap170, Bap55, Bap60, barc, barr, baz, bbc, BBIP1, BBS1, bbx, bc10, BCAS2, bcd, bchs, BckdhA, BckdhB, BCL7-like, bcn92, Bcs1, Bdbt, bdg, Bdp1, bdwf, BEAF-32, beag,
beg, bel, Bem46, ben, Bet1, Bet3, Bet5, beta'COP, beta-Man, beta-PheRS, beta-Spec, beta3GalTII, beta4GalNAcTA, beta4GalNAcTB, beta4GalT7, betaCOP, betaGlu, betaNACtes5, betaTub56D, Bgb, bgcn, BHD, BI-1, bic, BicD,
Bicra, bif, BigH1, bigmax, Bin1, bin3, bisc, Bka, blanks, Blm, Blos1, Blos2, Blos3, Blos4, blp, blw, Bmcp, bmm, BNIP3, boca, bocks, BOD1, Boh2, boi, bol,
bon, bonsai, Boot, bora, BORCS5, BORCS6, BORCS7, borr, botv, BoYb, Br140, brat, Brca2, Brd7-9, Brd8, Bre1, Brf, brm, Brms1, brn, Bro, Brr2, Bruce, brun, brv3,
BRWD3, bs, bsd, bsf, Bsg, bsk, BTBD9, BtbVII, BthD, Btk, Btnd, btz, Bub1, Bub3, BubR1, Buffy, bug, Bug22, BuGZ, Bulli, bun, bur, bves, bwa, Bx,
Bx42, bys, c(2)M, c(3)G, c11.1, c12.1, c12.2, C3G, ca, CaBP1, cact, cactin, Cad87A, Cadps, Caf1-105, Caf1-180, Caf1-55, cag, CAH3, cal1, CalpA, CalpB, CalpC, Calr, Cals,
caly, CaMKI, CaMKII, Camp, cana, CanB, CanB2, Cand1, Cap-D2, Cap-D3, Cap-G, Cap-H2, Caper, Capr, capt, car, CASK, casp, Cat, cathD, Catsup, cav, caz, cbc, Cbl,
Cbp20, Cbp80, Ccdc114, CCDC53, Ccdc58, Ccdc85, CCHa1-R, Cchl, Ccm3, Ccs, CCT1, CCT2, CCT3, CCT4, CCT5, CCT6, CCT7, CCT8, Ccz1, CD98hc, CDase, Cdc14, Cdc16, Cdc27, Cdc2rk,
Cdc37, Cdc42, Cdc45, Cdc5, Cdc50, Cdc6, Cdc7, Cdep, cdi, Cdk1, Cdk12, Cdk2, CDK2AP1, Cdk4, Cdk5alpha, Cdk7, Cdk8, Cdk9, cdm, Cds, Ced-12, ced-6, Cen, CenB1A, CenG1A,
Cenp-C, Cep135, Cep164, Cep97, Cerk, cert, cerv, Cf2, Cfp1, Cftr, cg, CG10011, CG10026, CG10038, CG10053, CG10055, CG10068, CG10077, CG10098, CG10132, CG10137, CG10139, CG10147, CG10151, CG10165,
CG10171, CG10194, CG10195, CG10222, CG10232, CG1024, CG10254, CG10265, CG10274, CG10283, CG10286, CG10321, CG10324, CG10333, CG10336, CG10338, CG10340, CG10341, CG10343, CG10347, CG10353, CG10366, CG10376, CG10383, CG10395,
CG10405, CG10413, CG10417, CG10418, CG10428, CG10431, CG10433, CG10435, CG10444, CG10445, CG10462, CG10465, CG10467, CG10470, CG10492, CG10494, CG10512, CG10516, CG10543, CG10555, CG10561, CG10565, CG10576, CG10581, CG10584,
CG10600, CG10602, CG10616, CG10628, CG10631, CG10638, CG10646, CG10669, CG10674, CG10681, CG10731, CG10737, CG10738, CG1074, CG10747, CG10764, CG10802, CG10803, CG10804, CG10809, CG10853, CG10859, CG10866, CG10874, CG10898,
CG10903, CG10904, CG10907, CG10914, CG10927, CG10931, CG10947, CG10948, CG10949, CG10958, CG10959, CG10973, CG10979, CG10984, CG11007, CG1103, CG11030, CG11035, CG1105, CG11050, CG11052, CG11076, CG11089, CG11095, CG11109,
CG11110, CG11122, CG11123, CG11125, CG11127, CG11134, CG11141, CG11149, CG11151, CG1116, CG11168, CG11170, CG11178, CG11180, CG11200, CG11247, CG11248, CG11257, CG11263, CG11267, CG11279, CG11307, CG11309, CG11333, CG11334,
CG11342, CG11357, CG11360, CG11362, CG11367, CG11396, CG11398, CG11403, CG11409, CG11413, CG11414, CG11417, CG1142, CG11436, CG11444, CG11454, CG11456, CG11474, CG11504, CG11523, CG11537, CG11555, CG11560, CG11562, CG11563,
CG11583, CG11586, CG11590, CG11593, CG11596, CG11597, CG11601, CG1161, CG11617, CG11638, CG11658, CG11674, CG11679, CG11686, CG11695, CG11696, CG11699, CG11710, CG1172, CG11723, CG11737, CG11755, CG11756, CG11771, CG11777,
CG11779, CG11788, CG11790, CG11791, CG11807, CG11808, CG11811, CG11825, CG11837, CG11839, CG11857, CG11858, CG11882, CG11885, CG11902, CG11906, CG11920, CG11927, CG11961, CG11964, CG11970, CG11975, CG11980, CG11983, CG11999,
CG12010, CG12012, CG12016, CG12024, CG12025, CG12054, CG12065, CG12075, CG12081, CG12084, CG12091, CG12093, CG12096, CG12099, CG12104, CG12107, CG12112, CG12118, CG12121, CG12123, CG12128, CG12129, CG12134, CG12155, CG12159,
CG12170, CG12171, CG12177, CG12182, CG12194, CG12213, CG12219, CG12236, CG12237, CG12253, CG1227, CG12279, CG12288, CG12299, CG12301, CG12316, CG12320, CG12321, CG12325, CG1233, CG12341, CG12343, CG1236, CG12375, CG12379,
CG12384, CG1239, CG12391, CG12541, CG12547, CG12567, CG12576, CG12608, CG12617, CG1265, CG12659, CG12698, CG12702, CG1271, CG12713, CG12728, CG12744, CG12746, CG1275, CG12766, CG12773, CG12783, CG12795, CG12811, CG12818,
CG12848, CG12849, CG12851, CG12863, CG12868, CG12877, CG12883, CG12895, CG12909, CG12920, CG12929, CG12935, CG12942, CG12945, CG12948, CG12974, CG12986, CG12991, CG12992, CG13001, CG13005, CG13014, CG13016, CG13018, CG13032,
CG1307, CG13073, CG13077, CG13084, CG13086, CG13088, CG1309, CG13096, CG13097, CG13123, CG13126, CG13148, CG13151, CG1316, CG1317, CG13175, CG13177, CG13185, CG13192, CG13197, CG13204, CG13220, CG13295, CG13319, CG13326,
CG13334, CG13339, CG13344, CG13364, CG13365, CG13369, CG13373, CG13380, CG13384, CG13390, CG13392, CG13398, CG13430, CG1344, CG13484, CG13501, CG13531, CG1354, CG13551, CG13560, CG13585, CG13599, CG1360, CG13601, CG13603,
CG13605, CG13609, CG13623, CG13625, CG13630, CG13667, CG13671, CG13689, CG13690, CG13692, CG13698, CG1371, CG13742, CG13748, CG13751, CG13760, CG13766, CG13771, CG13775, CG13784, CG13806, CG13807, CG13850, CG13876, CG13887,
CG13893, CG13896, CG13901, CG13917, CG13926, CG13949, CG13955, CG13970, CG13994, CG14005, CG14036, CG14043, CG1407, CG14074, CG14079, CG14100, CG14102, CG14104, CG14130, CG14135, CG1416, CG14174, CG1418, CG14182, CG14194,
CG14200, CG14207, CG14210, CG14220, CG14223, CG14229, CG14230, CG14232, CG14244, CG14252, CG14270, CG14286, CG14292, CG14309, CG14312, CG14314, CG14322, CG14339, CG14341, CG14352, CG1440, CG14408, CG14411, CG14414, CG14434,
CG14435, CG14440, CG14441, CG14442, CG14450, CG14464, CG14478, CG14480, CG14483, CG14502, CG14543, CG14545, CG14561, CG14562, CG14610, CG14613, CG14618, CG14621, CG1463, CG14630, CG14641, CG14645, CG14646, CG14647, CG14650,
CG14657, CG14664, CG14667, CG14671, CG14683, CG14693, CG14696, CG14710, CG14711, CG14712, CG14715, CG14721, CG14722, CG14757, CG14764, CG14767, CG14795, CG14803, CG14805, CG14817, CG14818, CG14829, CG1486, CG14860, CG14864,
CG14879, CG14881, CG14882, CG14883, CG14903, CG14907, CG1492, CG14931, CG14965, CG14966, CG14968, CG14969, CG14971, CG14985, CG14995, CG15011, CG15012, CG15014, CG15019, CG15073, CG15083, CG15084, CG15098, CG15099, CG15107,
CG15111, CG15117, CG15118, CG15120, CG1513, CG15141, CG15160, CG15208, CG15213, CG1523, CG15237, CG1529, CG15308, CG15317, CG1532, CG15347, CG15356, CG15362, CG15365, CG15375, CG15386, CG15387, CG15390, CG1542, CG15432,
CG15435, CG15439, CG15443, CG15445, CG15456, CG15465, CG15514, CG15525, CG15528, CG15530, CG15533, CG15535, CG15536, CG15561, CG15601, CG15643, CG15653, CG15701, CG15706, CG1571, CG15715, CG15717, CG15739, CG15743, CG15747,
CG1575, CG15771, CG1578, CG15812, CG15814, CG1582, CG15877, CG15891, CG15908, CG15912, CG15914, CG15916, CG15922, CG15923, CG15930, CG1598, CG1602, CG1603, CG1607, CG1620, CG1622, CG1628, CG1632, CG1636, CG1637,
CG1640, CG1647, CG1648, CG1662, CG1663, CG1671, CG16711, CG16717, CG16721, CG16734, CG16736, CG16753, CG1677, CG16787, CG16812, CG16863, CG16865, CG16868, CG16888, CG16890, CG16896, CG16903, CG16935, CG1695, CG16952,
CG16953, CG16972, CG16974, CG16986, CG16989, CG17002, CG17019, CG1703, CG17059, CG17065, CG17068, CG17078, CG17110, CG17127, CG17141, CG17162, CG17163, CG17168, CG17186, CG17187, CG17202, CG17207, CG17219, CG17221, CG17230,
CG17233, CG17249, CG17260, CG17266, CG17271, CG17272, CG17292, CG17294, CG17327, CG17328, CG17343, CG17359, CG17361, CG17364, CG1737, CG1738, CG17385, CG17486, CG17490, CG17493, CG17508, CG17528, CG17544, CG17562, CG17568,
CG17574, CG17593, CG17597, CG17598, CG17600, CG17612, CG17625, CG17636, CG1764, CG17646, CG17648, CG17650, CG17652, CG17660, CG17681, CG17683, CG17712, CG17721, CG17726, CG17734, CG17746, CG17754, CG17768, CG17776, CG17806,
CG17807, CG17816, CG17834, CG17841, CG1785, CG17855, CG17883, CG1789, CG1792, CG17977, CG17982, CG17985, CG17996, CG18004, CG18011, CG18048, CG18081, CG18094, CG1812, CG18130, CG18170, CG18178, CG18213, CG1824, CG18259,
CG18262, CG18273, CG18278, CG18324, CG18343, CG1840, CG18428, CG1847, CG18476, CG18508, CG18528, CG18549, CG18596, CG18659, CG18661, CG18749, CG18766, CG18809, CG18870, CG1896, CG1902, CG1907, CG1910, CG1927, CG1941,
CG1943, CG1951, CG1965, CG1983, CG1998, CG2003, CG2004, CG2006, CG2017, CG2059, CG2061, CG2063, CG2076, CG2082, CG2100, CG2116, CG2124, CG2126, CG2129, CG2147, CG2162, CG2182, CG2186, CG2200, CG2201,
CG2202, CG2211, CG2217, CG2218, CG2224, CG2225, CG2246, CG2247, CG2258, CG2260, CG2310, CG2321, CG2493, CG2519, CG2604, CG2608, CG2611, CG2614, CG2617, CG2656, CG2685, CG2691, CG2694, CG2698, CG2701,
CG2712, CG2747, CG2765, CG2790, CG2794, CG2811, CG2818, CG2852, CG2875, CG2887, CG2889, CG2906, CG2909, CG2921, CG2924, CG2926, CG2931, CG2938, CG2972, CG2991, CG2993, CG30001, CG30015, CG30020, CG30059,
CG3008, CG3009, CG30091, CG30094, CG30096, CG30100, CG30105, CG30108, CG30109, CG30120, CG30122, CG30156, CG30159, CG30161, CG30183, CG3021, CG30289, CG30291, CG3032, CG30338, CG30344, CG30349, CG30373, CG30379, CG3038,
CG30380, CG30383, CG30389, CG30392, CG30394, CG3040, CG30414, CG30423, CG30427, CG30467, CG30484, CG30491, CG30496, CG30503, CG3061, CG3065, CG3071, CG3085, CG31021, CG31038, CG3104, CG31041, CG31064, CG3107, CG31075,
CG31100, CG31109, CG31111, CG31122, CG31125, CG31126, CG31141, CG31195, CG31211, CG31220, CG31223, CG31224, CG31229, CG31249, CG31251, CG31278, CG31301, CG31342, CG31344, CG31360, CG31365, CG31368, CG31381, CG31388, CG31441,
CG31457, CG31460, CG3149, CG31493, CG31495, CG31510, CG31516, CG31522, CG31523, CG31548, CG31550, CG3156, CG31626, CG3163, CG31635, CG31636, CG31637, CG31638, CG3165, CG31650, CG31678, CG31688, CG31715, CG31717, CG31729,
CG31743, CG31751, CG31759, CG3176, CG31776, CG31789, CG31798, CG31800, CG3184, CG31855, CG31875, CG31886, CG31898, CG31908, CG31915, CG31917, CG31922, CG31955, CG31957, CG31974, CG3198, CG31998, CG32017, CG32022, CG32061,
CG32066, CG32069, CG32075, CG32091, CG32095, CG32099, CG32100, CG32104, CG32107, CG32109, CG32112, CG32115, CG32147, CG32161, CG32176, CG32195, CG32202, CG32221, CG3223, CG3224, CG32243, CG3225, CG3226, CG32263, CG32264,
CG32267, CG32276, CG32278, CG32280, CG32281, CG32301, CG32313, CG32344, CG32365, CG32409, CG32425, CG32428, CG32436, CG32448, CG32452, CG32473, CG32483, CG32485, CG32486, CG3253, CG32533, CG32536, CG32537, CG32547, CG32554,
CG32573, CG32576, CG32579, CG32590, CG32599, CG32625, CG32638, CG32640, CG32679, CG32706, CG32708, CG32756, CG32767, CG3277, CG32772, CG32795, CG3281, CG32812, CG32813, CG32814, CG32832, CG32856, CG3294, CG33017, CG33062,
CG3308, CG3309, CG33090, CG33095, CG33096, CG33107, CG33111, CG33116, CG33144, CG33155, CG33158, CG33169, CG33170, CG33172, CG33203, CG33217, CG33228, CG33229, CG33230, CG33272, CG33298, CG33303, CG33331, CG33332, CG3335,
CG3337, CG33465, CG33474, CG33493, CG33494, CG33506, CG33514, CG33523, CG3356, CG3358, CG33632, CG33635, CG33672, CG33679, CG3368, CG33695, CG33722, CG33774, CG33791, CG33792, CG33932, CG33941, CG33947, CG33964, CG33969,
CG33981, CG33995, CG34001, CG34012, CG34015, CG3402, CG34033, CG34039, CG3407, CG3408, CG34116, CG34117, CG34125, CG34126, CG34132, CG34133, CG34140, CG34149, CG34150, CG34159, CG34163, CG34164, CG34174, CG34183, CG34195,
CG34199, CG3420, CG34200, CG34203, CG34208, CG34213, CG34228, CG34229, CG34231, CG34242, CG34288, CG34290, CG34293, CG3430, CG34308, CG34310, CG34313, CG34315, CG3434, CG34345, CG34348, CG34355, CG3436, CG34376, CG34396,
CG34404, CG34408, CG34447, CG3448, CG3500, CG3505, CG3511, CG3520, CG3527, CG3529, CG3534, CG3548, CG3552, CG3556, CG3558, CG3566, CG3587, CG3589, CG3594, CG3609, CG3618, CG3625, CG3626, CG3631, CG3632,
CG3634, CG3638, CG3651, CG3652, CG3662, CG3663, CG3698, CG3702, CG3704, CG3719, CG3726, CG3732, CG3735, CG3740, CG3744, CG3760, CG3764, CG3776, CG3777, CG3792, CG3793, CG3803, CG3808, CG3815, CG3817,
CG3847, CG3857, CG3862, CG3894, CG3902, CG3909, CG3918, CG40045, CG40191, CG4022, CG40228, CG4025, CG4036, CG4041, CG4042, CG4045, CG40472, CG4049, CG4069, CG4074, CG4080, CG4098, CG4101, CG41099, CG41128,
CG4119, CG41378, CG4174, CG4186, CG4199, CG4210, CG42232, CG42238, CG42239, CG42245, CG42258, CG42260, CG42271, CG4230, CG42304, CG42306, CG42307, CG42324, CG42336, CG42340, CG42360, CG42361, CG42362, CG42363, CG42365,
CG42371, CG42372, CG42374, CG42375, CG42376, CG42379, CG4238, CG42380, CG42381, CG42382, CG4239, CG42391, CG42404, CG42455, CG42488, CG42495, CG42496, CG42497, CG42512, CG42516, CG42518, CG42526, CG42535, CG42536, CG42542,
CG42553, CG42554, CG42557, CG42558, CG42564, CG42568, CG42588, CG42613, CG42637, CG42671, CG42697, CG42699, CG42724, CG42726, CG42727, CG42740, CG4278, CG42788, CG42806, CG4281, CG42813, CG4282, CG42832, CG42837, CG42854,
CG4287, CG4293, CG4294, CG4297, CG43062, CG43066, CG43102, CG43155, CG43163, CG4318, CG43190, CG43191, CG43229, CG43293, CG43295, CG43317, CG4332, CG43322, CG43342, CG43345, CG43346, CG43367, CG4338, CG4360, CG4364,
CG43736, CG43737, CG43739, CG43783, CG43867, CG43886, CG4390, CG43954, CG44000, CG44001, CG44002, CG44088, CG44194, CG4424, CG44242, CG44249, CG44286, CG44303, CG4440, CG4452, CG44532, CG4455, CG4476, CG44774, CG44838,
CG4497, CG4502, CG45049, CG45069, CG45085, CG45086, CG45088, CG45089, CG45092, CG45099, CG45100, CG45101, CG4511, CG4537, CG4553, CG4554, CG4558, CG4565, CG4572, CG4592, CG4593, CG4596, CG4598, CG4610, CG4611,
CG4612, CG4615, CG4617, CG4619, CG4622, CG4627, CG46280, CG46281, CG46303, CG46307, CG46309, CG46311, CG46312, CG4645, CG4646, CG4658, CG4676, CG4678, CG4679, CG4686, CG4707, CG4709, CG4751, CG4768, CG4789,
CG4806, CG4820, CG4853, CG4854, CG4866, CG4872, CG4880, CG4882, CG4884, CG4887, CG4896, CG4911, CG4927, CG4935, CG4942, CG4949, CG4951, CG4953, CG4957, CG4968, CG4970, CG4972, CG4975, CG4984, CG5003,
CG5004, CG5013, CG5021, CG5026, CG5033, CG5056, CG5065, CG5068, CG5080, CG5087, CG5098, CG5104, CG5112, CG5114, CG5116, CG5126, CG5131, CG5149, CG5174, CG5180, CG5181, CG5188, CG5191, CG5196, CG5199,
CG5214, CG5235, CG5245, CG5250, CG5262, CG5273, CG5274, CG5276, CG5290, CG5292, CG5323, CG5327, CG5339, CG5346, CG5355, CG5359, CG5377, CG5382, CG5390, CG5412, CG5439, CG5445, CG5446, CG5447, CG5455,
CG5466, CG5478, CG5498, CG5500, CG5504, CG5510, CG5515, CG5516, CG5521, CG5532, CG5543, CG5554, CG5555, CG5569, CG5592, CG5611, CG5641, CG5645, CG5653, CG5664, CG5674, CG5676, CG5708, CG5715, CG5721,
CG5726, CG5727, CG5731, CG5742, CG5746, CG5757, CG5776, CG5787, CG5793, CG5800, CG5805, CG5808, CG5815, CG5823, CG5828, CG5846, CG5850, CG5854, CG5861, CG5877, CG5880, CG5885, CG5886, CG5902, CG5913,
CG5916, CG5934, CG5946, CG5973, CG5986, CG5989, CG6005, CG6013, CG6015, CG6023, CG6028, CG6040, CG6051, CG6066, CG6073, CG6083, CG6094, CG6144, CG6153, CG6171, CG6178, CG6191, CG6195, CG6204, CG6230,
CG6236, CG6254, CG6276, CG6282, CG6294, CG6299, CG6310, CG6321, CG6324, CG6325, CG6340, CG6345, CG6409, CG6418, CG6420, CG6425, CG6428, CG6443, CG6454, CG6470, CG6479, CG6511, CG6550, CG6565, CG6567,
CG6574, CG6583, CG6607, CG6610, CG6621, CG6650, CG6654, CG6659, CG6664, CG6665, CG6674, CG6678, CG6683, CG6685, CG6686, CG6689, CG6693, CG6695, CG6700, CG6701, CG6707, CG6712, CG6724, CG6726, CG6729,
CG6761, CG6766, CG6769, CG6788, CG6791, CG6805, CG6833, CG6843, CG6845, CG6878, CG6885, CG6923, CG6928, CG6937, CG6961, CG6962, CG6966, CG6983, CG6984, CG6985, CG6999, CG7006, CG7011, CG7029, CG7044,
CG7049, CG7054, CG7065, CG7071, CG7083, CG7099, CG7101, CG7110, CG7115, CG7130, CG7133, CG7137, CG7139, CG7148, CG7156, CG7166, CG7168, CG7182, CG7202, CG7208, CG7215, CG7218, CG7220, CG7222, CG7227,
CG7239, CG7246, CG7272, CG7275, CG7289, CG7322, CG7326, CG7332, CG7341, CG7369, CG7376, CG7378, CG7379, CG7382, CG7386, CG7394, CG7407, CG7430, CG7453, CG7457, CG7483, CG7484, CG7488, CG7492, CG7506,
CG7518, CG7519, CG7523, CG7530, CG7536, CG7544, CG7546, CG7550, CG7556, CG7564, CG7565, CG7600, CG7611, CG7632, CG7639, CG7646, CG7650, CG7655, CG7656, CG7668, CG7685, CG7692, CG7694, CG7706, CG7707,
CG7724, CG7728, CG7730, CG7739, CG7741, CG7744, CG7745, CG7747, CG7755, CG7766, CG7772, CG7785, CG7789, CG7791, CG7800, CG7806, CG7810, CG7824, CG7840, CG7841, CG7849, CG7857, CG7872, CG7878, CG7879,
CG7881, CG7889, CG7903, CG7914, CG7920, CG7943, CG7945, CG7950, CG7963, CG7966, CG7970, CG7974, CG7985, CG7987, CG7990, CG7997, CG8001, CG8003, CG8004, CG8010, CG8026, CG8031, CG8032, CG8036, CG8042,
CG8043, CG8046, CG8060, CG8064, CG8067, CG8079, CG8089, CG8093, CG8097, CG8128, CG8132, CG8135, CG8142, CG8149, CG8152, CG8155, CG8159, CG8173, CG8176, CG8187, CG8188, CG8191, CG8195, CG8202, CG8204,
CG8206, CG8209, CG8230, CG8237, CG8243, CG8249, CG8272, CG8281, CG8289, CG8298, CG8300, CG8312, CG8314, CG8319, CG8321, CG8326, CG8360, CG8366, CG8372, CG8379, CG8388, CG8389, CG8399, CG8401, CG8405,
CG8414, CG8420, CG8435, CG8441, CG8460, CG8461, CG8475, CG8478, CG8490, CG8507, CG8516, CG8520, CG8526, CG8531, CG8545, CG8569, CG8578, CG8611, CG8613, CG8617, CG8620, CG8635, CG8642, CG8668, CG8671,
CG8675, CG8677, CG8679, CG8726, CG8728, CG8745, CG8765, CG8768, CG8777, CG8778, CG8788, CG8814, CG8818, CG8833, CG8834, CG8837, CG8839, CG8841, CG8858, CG8892, CG8908, CG8915, CG8924, CG8927, CG8929,
CG8939, CG8944, CG8950, CG8993, CG9003, CG9008, CG9018, CG9030, CG9044, CG9062, CG9067, CG9068, CG9084, CG9107, CG9114, CG9123, CG9132, CG9135, CG9147, CG9150, CG9154, CG9166, CG9171, CG9175, CG9205,
CG9213, CG9215, CG9240, CG9257, CG9281, CG9286, CG9288, CG9300, CG9302, CG9304, CG9328, CG9344, CG9346, CG9356, CG9380, CG9386, CG9391, CG9393, CG9399, CG9406, CG9410, CG9426, CG9427, CG9436, CG9467,
CG9471, CG9485, CG9515, CG9536, CG9577, CG9578, CG9581, CG9586, CG9588, CG9590, CG9609, CG9626, CG9630, CG9636, CG9641, CG9643, CG9646, CG9662, CG9663, CG9667, CG9674, CG9705, CG9706, CG9727, CG9752,
CG9775, CG9776, CG9784, CG9795, CG9799, CG9801, CG9839, CG9849, CG9853, CG9855, CG9875, CG9886, CG9890, CG9902, CG9915, CG9917, CG9921, CG9922, CG9933, CG9945, CG9948, CG9951, CG9953, CG9967, CG9986,
CG9992, Charon, chb, Chc, Chchd2, Chchd3, Chd1, Chd3, Chd64, CheA56a, CheB42c, CheB93a, Chi, chic, chico, chif, chk, ChLD3, chm, Chmp1, CHMP2B, chn, CHOp24, Chpf, Chrac-14,
Chrac-16, Chro, Cht11, Cht2, Ciao1, CIAPIN1, cib, cic, cid, cin, cindr, Cip4, Cirl, Cisd2, Ciz1, ck, CkIalpha, CkIIalpha, CkIIalpha-i1, CkIIbeta, ckn, Cks30A, Cks85A, cl, Clamp,
Claspin, Clbn, Clc, ClC-b, ClC-c, Clic, CLIP-190, ClpP, ClpX, CLS, clu, cm, cmb, cmet, Cmpk, Cmtr1, cn, Cnb, CNBP, cnc, Cnep1r2, cni, cnir, cnn, cno,
Cnot4, CNPYb, Cnx99A, Coa7, Coa8, Cog1, Cog2, Cog3, Cog4, Cog6, Cog7, coil, cold, colt, cona, Cont, conu, conv, Coprox, Coq2, Coq4, Coq5, Coq6, Coq7, Coq9,
cora, CoRest, Corin, corn, coro, corolla, cort, Cortactin, cos, Cox10, Cox11, Cox17, COX4, COX5A, COX5B, COX6B, COX7A, COX7AL2, COX7C, COX8, Cp110, Cp190, cpa, cpb, Cpes,
cpo, Cpr, Cpr49Ae, Cpr60D, Cpsf100, Cpsf160, Cpsf6, Cpsf73, CPT2, cpx, CR14117, CR15345, CR18166, CR18217, CR31032, CR33221, CR33222, CR33318, CR33319, CR40190, CR42838, CR42875, CR43142, CR43158, CR43240,
CR43361, CR43670, CR43671, CR43727, CR44003, CR44383, CR45315, Crag, CRAT, crb, crc, CrebB, Creld, CRIF, crim, Crk, crm, crn, crok, crol, CROT, crp, crq, Crtc, Cse1,
Csk, Csl4, CSN1b, CSN3, CSN4, CSN5, CSN6, CSN7, CSN8, Csp, CstF50, CstF64, csul, csw, cta, CtBP, CTCF, Ctf4, Cth, CtIP, Ctl2, ctp, Ctr1A, Ctr9, ctrip,
CtsB, CtsF, CtsK1, CtsL1, CtsL4, Ctu1, Ctu2, Cubn2, cue, cuff, Cul1, Cul2, Cul3, Cul4, Cul5, Cul6, cup, cutlet, cv, cyc, CycA, CycB, CycB3, CycC, CycD,
CycE, CycG, CycH, CycJ, CycT, CycY, Cyfip, CYLD, Cyp1, cyp33, Cyp40, Cyp6a22, Cyp6u1, Cyp6v1, cype, Cypl, cyr, CysRS, CysRS-m, cyst, Cyt-b5, Cyt-c-p, Cyt-c1, D1, D12,
D19A, D19B, d4, da, DAAM, Daao1, Dab, dachs, Dad, Dad1, daed, dah, Dap160, dare, Dark, Daxx, dbo, Dbp45A, Dbp73D, Dbp80, DCAF12, Dci, dco, Dcp-1, DCP1,
DCP2, Dcps, Dcr-1, Dcr-2, DCTN1-p150, DCTN2-p50, DCTN3-p24, DCTN4-p62, DCTN5-p25, DCTN6-p27, Dd, Ddrgk1, Ddx1, Ddx56, Deaf1, Debcl, DEF8, defl, Dek, del, deltaCOP, Den1, DENR, Der-1, Der-2,
Dera, Desat1, Det, Df31, Dg, Dgat2, Dgkepsilon, dgo, Dgp-1, dgrn, dgt1, dgt2, dgt3, dgt4, dgt5, dgt6, Dh44, Dhc36C, Dhc64C, dhd, Dhdds, Dhfr, Dhod, DhpD, Dhpr,
Dhps, Dhrs4, Dhx15, dia, Diap1, Diap2, Dic1, didum, Diedel, dikar, Dim1, Dip-B, Dip-C, DIP1, DIP2, Dis3, Dis3l2, disp, dj-1beta, Dlc90F, dlg1, Dlg5, Dlic, Dlip1, Dlip2,
Dlip3, Dlish, dlp, dlt, DMAP1, dmpd, dmrt93B, dmt, Dmtn, DnaJ-1, DnaJ-60, DnaJ-H, DNAlig1, dnk, dnt, Dnz1, Doa, dob, dock, dod, Dok, Dolk, dom, dome, dop,
dor, Dora, dos, Dp, Dp1, dpa, Dpck, DPCoAC, Dph1, Dph2, Dph3, Dph4, Dph5, Dpit47, Dpm1, Dpm2, Dpm3, DppIII, dpr14, dpr19, Dpy-30L1, Drak, Drat, dre4, Dredd,
Dref, Drep2, Drice, drk, Droj2, Dronc, drongo, drosha, Drp1, drpr, Drsl1, Drsl6, dsd, dsh, Dsp1, Dtd, dtn, Dtwd2, Duba, DUBAI, dup, Dus1, Dus2, Dus3, Dus4,
dUTPase, dwg, dx, Dyrk3, E(bx), E(Pc), e(r), E(var)3-9, e(y)2, e(y)2b, e(y)3, E(z), E2f1, E2f2, ea, Eaf, Eaf6, eag, ear, eas, east, Eato, Eb1, ebd1, ebi,
ebo, ec, ecd, Echs1, eco, ECSIT, Edc3, Edem1, Edem2, EDTP, eEF1alpha1, eEF1beta, eEF1delta, eEF1gamma, eEF2, eEF5, eEFSec, Efa6, eff, Efr, Egfr, egg, egh, egl, Egm,
Ehbp1, eIF1, eIF1A, eIF2A, eIF2alpha, eIF2Balpha, eIF2Bbeta, eIF2Bdelta, eIF2Bepsilon, eIF2beta, eIF2Bgamma, eIF3a, eIF3b, eIF3c, eIF3d1, eIF3e, eIF3f1, eIF3g1, eIF3h, eIF3i, eIF3j, eIF3k, eIF3l, eIF4A, eIF4B,
eIF4E1, eIF4E6, eIF4EHP, eIF4G1, eIF4G2, eIF4H1, eIF5, eIF5B, eIF6, Eip63E, elg1, elgi, elm, EloA, EloB, EloC, Elp1, Elp2, Elp3, Elp4, Elp5, Elp6, Elys, ema, emb,
EMC1, EMC10, EMC2A, EMC2B, EMC3, EMC4, EMC5, EMC6, EMC7, EMC8-9, emei, EMRE, ena, enc, EndoA, EndoB, EndoG, EndoGI, endos, ENGase, Eno, enok, Enoph, ens, Ent1,
Ent2, Eogt, Epg5, Eph, Ephrin, Epp, Eps-15, epsilonCOP, Ercc1, eRF1, eRF3, ergic53, Ero1L, ERp44, ERp60, ERR, Es2, esc, escl, Esyt2, Etfb, Etl1, Ets96B, Ets97D, Evi5,
ewg, exd, Exn, Exo70, Exo84, exu, ey, f-cup, fab1, Fadd, faf, Faf2, Fak, fal, FAM21, Fam92, fan, Fancd2, FANCI, Fancl, Fancm, fand, Fas1, Fatp1, fax,
FBgn0001974, FBgn0010812, FBgn0014002, FBgn0015393, FBgn0021818, FBgn0022772, FBgn0026370, FBgn0027885, FBgn0028336, FBgn0028974, FBgn0029899, FBgn0030170, FBgn0030294, FBgn0031821, FBgn0031842, FBgn0032361, FBgn0032906, FBgn0033075, FBgn0033356, FBgn0033465, FBgn0034496, FBgn0035707, FBgn0035987, FBgn0036125, FBgn0036660,
FBgn0036998, FBgn0036999, FBgn0037010, FBgn0037636, FBgn0037744, FBgn0038035, FBgn0038421, FBgn0038639, FBgn0039450, FBgn0039959, FBgn0040237, FBgn0044510, FBgn0051713, FBgn0052226, FBgn0053199, FBgn0058178, FBgn0082953, FBgn0083984, FBgn0086047, FBgn0086082, FBgn0259195, FBgn0259234, FBgn0259700, FBgn0259704, FBgn0259705
